UFM1 transferase activity
Mus musculus, Gene Ontology annotations

Catalysis of the transfer of UFM1 from one protein to another via the reaction X-UFM1 + Y = Y-UFM1 + X, where both X-UFM1 and Y-UFM1 are covalent linkages.

Identifier: GO:0071568
Parent terms: is a ubiquitin-like protein transferase activity
Child terms with annotated genes: UFM1 conjugating enzyme activity (1); UFM1 ligase activity (1)
Aspect: molecular function
Evidence codes: IBA biological aspect of ancestor

Genes annotated directly (2):
- Ufc1 (ubiquitin-fold modifier conjugating enzyme 1): enables, IBA
- Ufl1 (UFM1 specific ligase 1): enables, IBA
